Transcription factor: FEV (FEV transcription factor, ETS family member)
Species: Homo sapiens
Database: ChEA3 tissue library, innate immunity
Content: genes co-expressed with the factor in samples of this tissue

Co-expressed genes (300):
PPP1R12BP2, CTD-2224J9.7, XXBAC-B476C20.10, NKX2-3, AC005336.4, RP11-334E6.2, HDAC1P2, RP1-169K13.3, THAP12P1, RP11-398A8.1, PSMC1P4, RP11-302M6.4, SLX9P1, RP11-1217F2.1, AP000568.2, IGKV1-6, RP1-4G17.5, RTEL1P1, LOC440461, IGKV1D-12, IGHV4-28, ACTBP7, IGKV6-21, HGFAC, RP11-145E5.5,
FRG1KP, EPN3, HCG4B, IGKV1-8, IGKV1-27, IGKV1-16, HMGN2P4, XXBAC-BPG248L24.12, PLA2G5, RP11-540D14.8, EFHB, IGKV3D-15, ZMYND10, MTND2P29, PMS2P2, HSD17B6, CDC42P1, RP11-275F13.3, ABCC6P1, IGKV1-39, IGKV1-12, RP11-79P5.10, RP11-20I23.3, SDHAP3, MNS1,
FERMT1, PRSS22, XXBAC-BPG181M17.5, IGKV1-33, CATSPERE, REEP6, AC090958.1, ZMYND12, IGKV1-17, CNNM3, AGRP, MAP10, EIF1AY, ATG4C, VSIG10L, C7orf57, ARV1, BCKDHA, GPR150, GOT2, PDE6G, FKBP7, PPP2R1B, NBPF2P, DPY19L2P3,
SNHG33, WDFY1, UBA3, RRAS, GAPDHP70, PIP5KL1, IGKV2-30, PCBD1, CCDC7, RP11-1021N1.1, GLTPD2, CDIP1, COQ8B, PDCD2L, IGHV4-39, EPM2A, ATP6V1G2-DDX39B, PKD1L1, SIGLEC17P, CYP2R1, KLK4, FAAP24, HCG4P5, SUMF2, CTD-3092A11.1,
SLC16A13, MPHOSPH6, ZNF713, SLC67A1-AS, CTSV, DZANK1, POM121B, RMDN2, RAB6C-AS1, RP11-333E13.2, NSUN4, ZNF487, SPATA20, ZNF596, FAM180B, DEPDC7, ADK, SNAPC5, IGKV2D-29, TMEM59, TNNI2, AGBL3, AC018755.18, RP11-613M10.9, TCAF1P1,
ANKRA2, HSPA14, TIMM10B, AP1S1, SHLD3, HMGN5, INTS15, LRRC47, BBS9, MESD, AMDHD1, IVNS1ABP, TSLIG2, ANKRD20A1, STX16, AC104532.2, CTDSPL2, MPC1, AC243687.1, GLB1, USP26, BSG, AC007325.4, SRARP, RPS2P32,
HGH1, ZNF343, TMEM150B, POMC, MOK, GRK4, ATP1B4, MAIP1, ANOS2P, MTATP8P2, VAMP3, LSM4, RNASEL, PCYOX1, CSTF1, RCE1, PIK3R1, IMP3, SDR39U1, MRPS21P9, ZNF43, KDSR, SCAMP3, POLR3F, SRD5A3,
UBE2L5, IFI27L1, DRG2, PCGF1, ZNF737, EMC7, TMEM14B, UTP3, IGHV2-26, IGLV3-10, GTF2H1, FDX2, GOPC, TOR1A, NUBPL, PIP4P2, CCDC34, IER3IP1, SPIN2B, MMGT1, GINM1, ACSS1, SMIM7, EDEM2, ZNF57,
PNPLA3, LRPAP1, HEATR3, RTN2, SH3RF2, DUSP28, NPAT, ING2, LPCAT4, PDHB, DPP3, MEI1, RAB11A, CTSO, PDK3, NDUFAF7, CREG1, EPDR1, ZNF708, RARS1, THEM6, IDNK, IGKV2-28, F8A2, R3HCC1L,
SLC35D1, ACBD3, TIGD6, AC009133.22, AGTRAP, PANK2, ERG28, CLYBL, CDNF, PIK3R4, ANKRD39, RNF121, ASCL2, G6PC3, RP11-77K12.1, MICU1, ZHX1-C8orf76, METTL25, FRAT2, UNC50, C9orf85, CHMP2B, TTI1, BOLA2, FTCDNL1,
ZNF821, C2orf69, CAMKK1, RGL3, LHX4, DORIP1, PMS2P4, TCEAL1, CALHM1, TMED4, MYL11, C5orf15, TMA16, MED8, PPP1CA, FAF2, ANGEL1, LRRC37A5P, GDAP2, MCAM, TSPAN12, ZNF420, SLC35B1, TATDN1, TXNDC12,
ZBTB49, MED9, SETD9, PDSS2, RP11-864I4.1, HAS3, HSPBP1, ECHS1, ZNF254, TMEM35B, TBCE, ISCU, DGCR6, AC006486.9, MRGPRF, HPGD, ZNF10, CD99, PPIB, MTCO1P15, XRCC3, SPATC1L, C11orf58, TXNDC9, CWC15
